# L-alanine:glyoxylate transaminase activity

Organism: Homo sapiens
Source: Gene Ontology annotations
Aspect: molecular function
Evidence codes: EXP inferred from experiment; IBA biological aspect of ancestor; IDA direct assay; IEA electronic annotation; IMP mutant phenotype; ISS sequence or structural similarity; TAS traceable author statement

Catalysis of the reaction: L-alanine + glyoxylate = pyruvate + glycine.

Genes annotated directly (3):
- AGXT (alanine--glyoxylate aminotransferase): enables, IDA PMID:10960483; IMP PMID:12777626; IDA PMID:16971151; IDA PMID:17696873; 8 more
- AGXT2 (alanine--glyoxylate aminotransferase 2): enables, IDA (has input N(omega),N(omega)-dimethyl-L-arginine; part of L-alanine catabolic process) PMID:20018850; IDA PMID:24586340; IEA; ISS; 1 more
- MGAT4A (alpha-1,3-mannosyl-glycoprotein 4-beta-N-acetylglucosaminyltransferase A): enables, ISS

Identifier: GO:0008453
Synonyms: alanine-glyoxylate aminotransferase activity; alanine-glyoxylate transaminase activity
Parent terms: is a L-alanine:oxo-acid transaminase activity
